Gene list: TGFBR -> ATF/GADD/MAX/TP53 Signaling
Species: Homo sapiens
Database: Enrichr library Elsevier Pathway Collection
Set type: genes taking part in a curated pathway
Resource: http://www.transgene.ru/disease-pathways/

Genes (17):
TP53, TGFB2, TGFB3, DAXX, MAPK14, MAP2K6, MAP2K4, TGFBR1, DDIT3, MAP3K5, TGFB1, MAX, MAP2K3, MEF2A, ATF2, MEF2C, TGFBR2
